Disease: Narrow forehead
Species: Homo sapiens
Database: DisGeNET, all sources
UMLS: C1839758
Class: Finding

Score 0.1 to 0.3 (106):
- AMPD2 (adenosine monophosphate deaminase 2)
- ATRX (ATRX chromatin remodeler)
- BMP2 (bone morphogenetic protein 2)
- BRAF (B-Raf proto-oncogene, serine/threonine kinase)
- CAMK2G (calcium/calmodulin dependent protein kinase II gamma)
- SERPINH1 (serpin family H member 1)
- CDC42 (cell division cycle 42)
- CDH11 (cadherin 11)
- ERCC8 (ERCC excision repair 8, CSA ubiquitin ligase complex subunit)
- COL2A1 (collagen type II alpha 1 chain)
- DHCR7 (7-dehydrocholesterol reductase)
- ATN1 (atrophin 1)
- DYRK1A (dual specificity tyrosine phosphorylation regulated kinase 1A)
- ELN (elastin)
- FGFR2 (fibroblast growth factor receptor 2)
- FUT8 (fucosyltransferase 8)
- SNHG14 (small nucleolar RNA host gene 14)
- KIF11 (kinesin family member 11)
- LIG4 (DNA ligase 4)
- MEIS2 (Meis homeobox 2)
- MIPEP (mitochondrial intermediate peptidase)
- NDN (necdin, MAGE family member)
- PPP2R5D (protein phosphatase 2 regulatory subunit B'delta)
- MAP2K2 (mitogen-activated protein kinase kinase 2)
- PSPH (phosphoserine phosphatase)
- PTPN11 (protein tyrosine phosphatase non-receptor type 11)
- QARS1 (glutaminyl-tRNA synthetase 1)
- RBBP8 (RB binding protein 8, endonuclease)
- RYR1 (ryanodine receptor 1)
- SC5D (sterol-C5-desaturase)
- SLC16A2 (solute carrier family 16 member 2)
- SNRPN (small nuclear ribonucleoprotein polypeptide N)
- SON (SON DNA and RNA binding protein)
- SOS1 (SOS Ras/Rac guanine nucleotide exchange factor 1)
- TCF4 (transcription factor 4)
- SLC35A2 (solute carrier family 35 member A2)
- ZIC2 (Zic family zinc finger 2)
- MKRN3 (makorin ring finger protein 3)
- KAT6A (lysine acetyltransferase 6A)
- USP9X (ubiquitin specific peptidase 9 X-linked)
- SMC1A (structural maintenance of chromosomes 1A)
- NAA10 (N-alpha-acetyltransferase 10, NatA catalytic subunit)
- LAGE3 (L antigen family member 3)
- CNTNAP1 (contactin associated protein 1)
- DCHS1 (dachsous cadherin-related 1)
- GPAA1 (glycosylphosphatidylinositol anchor attachment 1)
- HERC2 (HECT and RLD domain containing E3 ubiquitin protein ligase 2)
- AP4M1 (adaptor related protein complex 4 subunit mu 1)
- TRIP12 (thyroid hormone receptor interactor 12)
- ZNHIT3 (zinc finger HIT-type containing 3)
- PUM1 (pumilio RNA binding family member 1)
- IFT140 (intraflagellar transport 140)
- TMEM94 (transmembrane protein 94)
- SLC12A6 (solute carrier family 12 member 6)
- MKRN3-AS1 (MKRN3 antisense RNA 1)
- AP4B1 (adaptor related protein complex 4 subunit beta 1)
- WDR45 (WD repeat domain 45)
- AP4S1 (adaptor related protein complex 4 subunit sigma 1)
- RNF13 (ring finger protein 13)
- PUF60 (poly(U) binding splicing factor 60)
- ZNF292 (zinc finger protein 292)
- MED13L (mediator complex subunit 13L)
- AP4E1 (adaptor related protein complex 4 subunit epsilon 1)
- PIGN (phosphatidylinositol glycan anchor biosynthesis class N)
- NPAP1 (nuclear pore associated protein 1)
- SETBP1 (SET binding protein 1)
- PYCR2 (pyrroline-5-carboxylate reductase 2)
- KCNK4 (potassium two pore domain channel subfamily K member 4)
- MLXIPL (MLX interacting protein like)
- IER3IP1 (immediate early response 3 interacting protein 1)
- KCNK9 (potassium two pore domain channel subfamily K member 9)
- NBAS (NBAS subunit of NRZ tethering complex)
- PIGT (phosphatidylinositol glycan anchor biosynthesis class T)
- ADAM22 (ADAM metallopeptidase domain 22)
- TMCO1 (transmembrane and coiled-coil domains 1)
- MAGEL2 (MAGE family member L2)
- GTPBP2 (GTP binding protein 2)
- OSGEP (O-sialoglycoprotein endopeptidase)
- FRMD4A (FERM domain containing 4A)
- CCDC88A (coiled-coil and HOOK domain protein 88A)
- NUP133 (nucleoporin 133)
- SMG9 (SMG9 nonsense mediated mRNA decay factor)
- CCDC47 (coiled-coil domain containing 47)
- RARS2 (arginyl-tRNA synthetase 2, mitochondrial)
- NUP107 (nucleoporin 107)
- WDR35 (WD repeat domain 35)
- GNPTAB (N-acetylglucosamine-1-phosphate transferase subunits alpha and beta)
- FAT4 (FAT atypical cadherin 4)
- TRAPPC9 (trafficking protein particle complex subunit 9)
- GPT2 (glutamic--pyruvic transaminase 2)
- PIGY (phosphatidylinositol glycan anchor biosynthesis class Y)
- DOCK7 (dedicator of cytokinesis 7)
- SLC25A46 (solute carrier family 25 member 46)
- COG7 (component of oligomeric golgi complex 7)
- TBCK (TBC1 domain containing kinase)
- AMER1 (APC membrane recruitment protein 1)
- PWAR1 (Prader Willi/Angelman region RNA 1)
- LGI4 (leucine rich repeat LGI family member 4)
- ASXL1 (ASXL transcriptional regulator 1)
- ASPM (assembly factor for spindle microtubules)
- UNC80 (unc-80 subunit of NALCN channel complex)
- SNORD115-1 (small nucleolar RNA, C/D box 115-1)
- NEXMIF (neurite extension and migration factor)
- CTU2 (cytosolic thiouridylase subunit 2)
- PWRN1 (Prader-Willi region non-protein coding RNA 1)
- SNORD116-1 (small nucleolar RNA, C/D box 116-1)
